Organism: Homo sapiens
Source: Harmonizome
Significance values for all gene-SNP pairs testing likelihood that SNP affects gene expression

## chr12_21451247_C_A_b38
SNP on Chromosome 12 (Genotype Tissue Expression, rs2192176)
Genes: PYROXD1

## chr1_162487614_T_G_b38
SNP on Chromosome 1 (Genotype Tissue Expression, rs465713)
Genes: SH2D1B

## chr13_76668213_G_C_b38
SNP on Chromosome 13 (Genotype Tissue Expression, rs9544348)
Genes: KCTD12

## chr12_55716002_G_C_b38
SNP on Chromosome 12 (Genotype Tissue Expression, rs4457792)
Genes: ITGA7

## chr15_77046442_G_C_b38
SNP on Chromosome 15 (Genotype Tissue Expression, rs8032)
Genes: TSPAN3

## chr2_190340251_TA_T_b38
SNP on Chromosome 2 (Genotype Tissue Expression, rs34767025)
Genes: HIBCH

## chr10_68486149_G_C_b38
SNP on Chromosome 10 (Genotype Tissue Expression, rs11815774)
Genes: DNA2

## chr5_149141106_C_T_b38
SNP on Chromosome 5 (Genotype Tissue Expression, rs11168092)
Genes: SH3TC2

## chr17_78804100_G_C_b38
SNP on Chromosome 17 (Genotype Tissue Expression, rs11649964)
Genes: USP36

## chr4_112279863_T_C_b38
SNP on Chromosome 4 (Genotype Tissue Expression, rs9685654)
Genes: TIFA

## chr9_137647926_C_T_b38
SNP on Chromosome 9 (Genotype Tissue Expression, rs11137167)
Genes: EHMT1

## chr5_69400113_T_G_b38
SNP on Chromosome 5 (Genotype Tissue Expression, rs1045051)
Genes: RAD17

## chr8_27745710_C_T_b38
SNP on Chromosome 8 (Genotype Tissue Expression, rs62498015)
Genes: CCDC25

## chr19_49394143_G_C_b38
SNP on Chromosome 19 (Genotype Tissue Expression, rs11083973)
Genes: KASH5

## chr7_1483213_G_A_b38
SNP on Chromosome 7 (Genotype Tissue Expression, rs10807961)
Genes: INTS1

## chr9_90800985_T_A_b38
SNP on Chromosome 9 (Genotype Tissue Expression, rs290987)
Genes: SYK

## chr5_10286630_C_T_b38
SNP on Chromosome 5 (Genotype Tissue Expression, rs13180748)
Genes: CMBL

## chr3_3766204_C_T_b38
SNP on Chromosome 3 (Genotype Tissue Expression, rs716296)
Genes: LRRN1

## chr1_246962065_C_T_b38
SNP on Chromosome 1 (Genotype Tissue Expression, rs61852582)
Genes: AHCTF1

## chr5_176986569_C_G_b38
SNP on Chromosome 5 (Genotype Tissue Expression, rs2456178)
Genes: UIMC1

## chr17_44757761_T_C_b38
SNP on Chromosome 17 (Genotype Tissue Expression, rs34839354)
Genes: ADAM11

## chr4_69527962_G_A_b38
SNP on Chromosome 4 (Genotype Tissue Expression, rs12649893)
Genes: UGT2B4

## chr16_4510928_G_C_b38
SNP on Chromosome 16 (Genotype Tissue Expression, rs7702)
Genes: CDIP1, NMRAL1

## chr7_142862943_G_C_b38
SNP on Chromosome 7 (Genotype Tissue Expression, rs6950043)
Genes: EPHB6, TRPV6

## chr19_35168476_T_C_b38
SNP on Chromosome 19 (Genotype Tissue Expression, rs12978479)
Genes: FXYD5

## chr21_39445201_G_C_b38
SNP on Chromosome 21 (Genotype Tissue Expression, rs9983404)
Genes: LCA5L

## chr7_73826661_A_C_b38
SNP on Chromosome 7 (Genotype Tissue Expression, rs4717109)
Genes: METTL27

## chr22_21978690_G_C_b38
SNP on Chromosome 22 (Genotype Tissue Expression, rs75599828)
Genes: PPM1F, TOP3B

## chr6_32652534_T_C_b38
SNP on Chromosome 6 (Genotype Tissue Expression, rs17612781)
Genes: HLA-DQB2

## chr7_100341698_C_T_b38
SNP on Chromosome 7 (Genotype Tissue Expression, rs11761253)
Genes: PILRB, PILRA


Collection: GTEx eQTL 2025
